GO term: transcription export complex 2
Species: Saccharomyces cerevisiae S288C
Database: Gene Ontology annotations
Description: A protein complex that couples SAGA-dependent gene expression to mRNA export at the inner side of the nuclear pore complex (NPC). The TREX-2 complex is tethered to the inner side of the NPC via the nucleoporins Nup1 and Nup60; in S. cerevisiae it contains Sac3p, Thp1p, Sem1, Sus1p and Cdc31p.
Identifier: GO:0070390
Synonyms: Sac3-Thp1-Sus1-Sem1-Cdc31 complex; TREX-2 complex
Parent terms: is a nuclear protein-containing complex
Aspect: cellular component
Evidence codes: IBA biological aspect of ancestor; IDA direct assay; IEA electronic annotation; NAS non-traceable author statement

Genes annotated directly (5):
- CDC31 (centrin): part of, NAS PMID:14718168; IDA PMID:15311284
- SAC3 (Sac3p): part of, NAS PMID:14718168; IDA PMID:15311284; IEA; IBA
- SEM1 (proteasome regulatory particle lid subunit SEM1): part of, NAS PMID:14718168; IDA PMID:19289793
- SUS1 (Sus1p): part of, NAS PMID:14718168; IDA PMID:15311284; IBA; IEA
- THP1 (Thp1p): part of, NAS PMID:14718168; IDA PMID:15311284; IBA
